Relations of Homo sapiens MRPS25 in curated interaction databases, through Pathway Commons

MRPS25 interacts with AATF (BioGRID) [PMID 31363146]; ABT1 (BioGRID) [PMID 33961781]; ACAD9 (BioGRID) [PMID 32877691]; ALYREF (IntAct/BioGRID) [PMID 30833792]; APOBEC3D (BioGRID) [PMID 33961781]; ATAD3A (IntAct) [PMID 22453275]; ATAD3B (IntAct) [PMID 22453275]; AUH (BioGRID) [PMID 32877691]; AURKAIP1 (IntAct/BioGRID) [PMID 29568061, 32737313, 33961781]; AXL (IntAct/BioGRID) [PMID 35384245]; BAP1 (BioGRID) [PMID 35446349]; BTF3 (BioGRID) [PMID 33644029]; C1QBP (BioGRID) [PMID 22904065, 32877691]; C8orf82 (BioGRID) [PMID 32877691]; CAND1 (IntAct/BioGRID) [PMID 21145461]; CBX6 (BioGRID) [PMID 33961781]; CCDC90B (BioGRID) [PMID 32877691]; CCNF (BioGRID) [PMID 36114006]; CDC14B (BioGRID) [PMID 27432908]; CELF1 (BioGRID) [PMID 29395067]; CEP76 (BioGRID) [PMID 23443559]; CFTR (IntAct) [PMID 36012204]; CGAS (BioGRID) [PMID 30471916]; CHCHD1 (IntAct/BioGRID) [PMID 32737313, 32877691]; CLPP (BioGRID) [PMID 31056398, 32628020].
MRPS25 interacts with COPS5 (IntAct/BioGRID) [PMID 21145461]; COX15 (BioGRID) [PMID 32877691]; CPS1 (BioGRID) [PMID 33961781]; CRYZ (BioGRID) [PMID 32877691]; CS (BioGRID) [PMID 32877691]; DAP3 (IntAct/BioGRID) [PMID 32737313, 33961781]; DDRGK1 (BioGRID) [PMID 32807901]; DDX28 (BioGRID) [PMID 32877691]; DDX54 (BioGRID) [PMID 33961781]; DDX55 (BioGRID) [PMID 33961781]; DDX56 (IntAct/BioGRID) [PMID 17353931]; DHX30 (BioGRID) [PMID 32877691, 33961781]; DNAJC15 (BioGRID) [PMID 33957083]; DNAJC19 (BioGRID) [PMID 33957083]; DUSP11 (BioGRID) [PMID 27432908]; E4F1 (BioGRID) [PMID 33961781]; EFTUD2 (BioGRID) [PMID 28515276]; ELAVL1 (BioGRID) [PMID 29395067]; EPB41L5 (BioGRID) [PMID 33961781]; ERAL1 (BioGRID) [PMID 33961781]; ERBB3 (IntAct/BioGRID) [PMID 24189400, 35384245]; ERCC6 (BioGRID) [PMID 31722399]; ESR2 (BioGRID) [PMID 29509190]; EXD2 (BioGRID) [PMID 32877691]; FAM120A (BioGRID) [PMID 33961781].
MRPS25 interacts with FASTKD2 (BioGRID) [PMID 32877691]; FASTKD3 (BioGRID) [PMID 32877691]; FASTKD5 (BioGRID) [PMID 32877691]; FGFR3 (IntAct/BioGRID) [PMID 35384245]; FZR1 (BioGRID) [PMID 33306668]; GADD45GIP1 (IntAct/BioGRID) [PMID 32737313, 33961781]; GAR1 (BioGRID) [PMID 33961781]; GATD3 (BioGRID) [PMID 32877691]; GFM1 (IntAct/BioGRID) [PMID 32737313, 32877691]; GFM2 (BioGRID) [PMID 32877691]; GNL2 (BioGRID) [PMID 33961781]; GRSF1 (BioGRID) [PMID 23473034, 29395067, 32877691]; GTPBP8 (BioGRID) [PMID 33961781]; H1-7 (BioGRID) [PMID 33961781]; H2AB2 (BioGRID) [PMID 33961781]; H2AB3 (BioGRID) [PMID 33961781]; H2AC11 (BioGRID) [PMID 33961781]; H2AC13 (BioGRID) [PMID 33961781]; H2AC15 (BioGRID) [PMID 33961781]; H2AC16 (BioGRID) [PMID 33961781]; H2AC17 (BioGRID) [PMID 33961781]; HABP4 (BioGRID) [PMID 28695742]; HINT2 (BioGRID) [PMID 32877691]; HNRNPAB (BioGRID) [PMID 22939629]; HNRNPH1 (BioGRID) [PMID 26760575].
MRPS25 interacts with HNRNPU (IntAct/BioGRID) [PMID 26496610, 33961781]; HSCB (BioGRID) [PMID 33957083]; HSPD1 (IntAct/BioGRID) [PMID 29568061]; IGF2BP3 (BioGRID) [PMID 33961781]; IMMP2L (IntAct/BioGRID) [PMID 31617661]; KBTBD6 (BioGRID) [PMID 33961781]; KBTBD7 (BioGRID) [PMID 33961781]; KIFAP3 (IntAct/BioGRID) [PMID 27173435]; KLF12 (IntAct/BioGRID) [PMID 35140242]; KLF15 (IntAct/BioGRID) [PMID 35140242]; KLF4 (IntAct/BioGRID) [PMID 35140242]; L1TD1 (IntAct) [PMID 25702638]; LARP7 (BioGRID) [PMID 26725010, 29845934]; LIN28A (BioGRID) [PMID 33961781]; LONP1 (BioGRID) [PMID 32877691]; LRPPRC (BioGRID) [PMID 32877691]; LRRK2 (IntAct) [PMID 31046837]; LSM11 (BioGRID) [PMID 33961781]; MAFB (BioGRID) [PMID 31822558]; MAGEB2 (BioGRID) [PMID 33961781]; MAP4K3 (BioGRID) [PMID 32640226]; MAST1 (IntAct/BioGRID) [PMID 32707033]; MCAT (BioGRID) [PMID 33961781]; MCM8 (IntAct/BioGRID) [PMID 24981860]; MCU (BioGRID) [PMID 32877691].
MRPS25 interacts with MCUB (BioGRID) [PMID 32877691]; MCUR1 (BioGRID) [PMID 32877691]; MDH2 (BioGRID) [PMID 32877691]; MEPCE (BioGRID) [PMID 29845934]; METTL15 (BioGRID) [PMID 32877691]; METTL17 (BioGRID) [PMID 32877691, 33961781]; MGME1 (BioGRID) [PMID 33961781]; MGST3 (IntAct) [PMID 29568061]; MKI67 (IntAct/BioGRID) [PMID 26949251]; MME (IntAct/BioGRID) [PMID 17342744]; MOV10 (IntAct/BioGRID) [PMID 30833792]; MRM1 (BioGRID) [PMID 29568061]; MRPL10 (IntAct) [PMID 32737313]; MRPL11 (IntAct/BioGRID) [PMID 32737313, 32877691]; MRPL12 (IntAct) [PMID 32737313]; MRPL13 (IntAct) [PMID 32737313]; MRPL14 (IntAct) [PMID 32737313]; MRPL15 (IntAct) [PMID 32737313]; MRPL16 (IntAct/BioGRID) [PMID 32737313, 33961781]; MRPL17 (IntAct/BioGRID) [PMID 32737313, 33961781]; MRPL18 (BioGRID) [PMID 33961781]; MRPL19 (IntAct) [PMID 32737313]; MRPL2 (IntAct/BioGRID) [PMID 32737313, 33961781]; MRPL20 (IntAct) [PMID 32737313]; MRPL21 (IntAct) [PMID 32737313].
MRPS25 interacts with MRPL23 (IntAct/BioGRID) [PMID 32737313, 33961781]; MRPL24 (IntAct) [PMID 32737313]; MRPL27 (IntAct) [PMID 32737313]; MRPL28 (IntAct/BioGRID) [PMID 32737313, 33961781]; MRPL3 (IntAct) [PMID 32737313]; MRPL30 (IntAct) [PMID 32737313]; MRPL32 (IntAct) [PMID 32737313]; MRPL33 (IntAct) [PMID 32737313]; MRPL34 (IntAct) [PMID 32737313]; MRPL35 (IntAct) [PMID 32737313]; MRPL36 (IntAct) [PMID 32737313]; MRPL37 (IntAct) [PMID 32737313]; MRPL38 (IntAct) [PMID 32737313]; MRPL39 (IntAct) [PMID 32737313]; MRPL4 (IntAct) [PMID 32737313]; MRPL40 (IntAct) [PMID 32737313]; MRPL41 (IntAct) [PMID 32737313]; MRPL42 (IntAct) [PMID 32737313]; MRPL43 (IntAct) [PMID 32737313]; MRPL44 (IntAct) [PMID 32737313]; MRPL45 (IntAct) [PMID 32737313]; MRPL46 (IntAct) [PMID 32737313]; MRPL47 (IntAct) [PMID 32737313]; MRPL48 (IntAct) [PMID 32737313]; MRPL49 (IntAct) [PMID 32737313].
MRPS25 interacts with MRPL50 (IntAct) [PMID 32737313]; MRPL51 (IntAct) [PMID 32737313]; MRPL53 (IntAct) [PMID 32737313]; MRPL54 (IntAct) [PMID 32737313]; MRPL55 (IntAct) [PMID 32737313]; MRPL57 (IntAct) [PMID 32737313]; MRPL58 (IntAct/BioGRID) [PMID 20186120, 32737313, 32877691]; MRPL9 (IntAct/BioGRID) [PMID 32737313, 33961781]; MRPS10 (IntAct/BioGRID) [PMID 32737313, 33961781]; MRPS11 (IntAct/BioGRID) [PMID 28514442, 32737313, 33961781]; MRPS12 (IntAct/BioGRID) [PMID 32737313, 32877691, 33961781]; MRPS14 (IntAct/BioGRID) [PMID 32737313, 33961781]; MRPS15 (IntAct/BioGRID) [PMID 28514442, 32737313, 33961781]; MRPS16 (IntAct/BioGRID) [PMID 22939629, 32737313, 33961781]; MRPS17 (IntAct/BioGRID) [PMID 32737313, 33961781]; MRPS18A (IntAct) [PMID 32737313]; MRPS18B (IntAct/BioGRID) [PMID 22939629, 32737313, 33961781]; MRPS18C (IntAct/BioGRID) [PMID 32737313, 33961781]; MRPS2 (IntAct/BioGRID) [PMID 32737313, 33961781]; MRPS21 (IntAct/BioGRID) [PMID 32737313, 33961781]; MRPS22 (IntAct/BioGRID) [PMID 22939629, 32737313, 33961781]; MRPS23 (IntAct/BioGRID) [PMID 32737313, 33961781]; MRPS24 (IntAct/BioGRID) [PMID 32737313, 33961781]; MRPS26 (IntAct/BioGRID) [PMID 20604745, 32737313, 32877691, 33961781]; MRPS27 (IntAct/BioGRID) [PMID 28514442, 32737313, 33961781].
MRPS25 interacts with MRPS28 (IntAct/BioGRID) [PMID 32737313, 33961781]; MRPS30 (IntAct) [PMID 32737313]; MRPS31 (IntAct/BioGRID) [PMID 26186194, 28514442, 32737313, 33961781]; MRPS33 (IntAct/BioGRID) [PMID 32737313, 33961781]; MRPS34 (IntAct/BioGRID) [PMID 24981860, 28514442, 32737313, 33961781]; MRPS35 (IntAct/BioGRID) [PMID 22939629, 32737313, 33961781]; MRPS5 (IntAct/BioGRID) [PMID 26186194, 32737313, 33961781]; MRPS6 (IntAct/BioGRID) [PMID 32737313, 33961781]; MRPS7 (IntAct/BioGRID) [PMID 22939629, 32737313, 33961781]; MRPS9 (IntAct/BioGRID) [PMID 22939629, 32737313, 33961781]; MRRF (BioGRID) [PMID 32877691]; MTERF3 (BioGRID) [PMID 32877691]; MTFMT (BioGRID) [PMID 32877691]; MTG1 (BioGRID) [PMID 32877691]; MTG2 (BioGRID) [PMID 32877691]; MTIF2 (BioGRID) [PMID 32877691, 33961781]; MTIF3 (BioGRID) [PMID 32877691]; MTNAP1 (BioGRID) [PMID 32877691]; MTRES1 (BioGRID) [PMID 32877691]; MTRF1 (BioGRID) [PMID 32877691]; MTRF1L (BioGRID) [PMID 32877691]; MTRFR (BioGRID) [PMID 32877691]; MYC (BioGRID) [PMID 35013218]; MYCN (BioGRID) [PMID 35013218]; NGRN (BioGRID) [PMID 32877691].
MRPS25 interacts with NINL (BioGRID) [PMID 26485645]; NOA1 (BioGRID) [PMID 33961781]; NOL12 (BioGRID) [PMID 26186194]; NOP53 (BioGRID) [PMID 33961781]; NPM1 (BioGRID) [PMID 35271311]; NR2C2 (BioGRID) [PMID 30463901]; NR3C1 (BioGRID) [PMID 31182584]; NSA2 (BioGRID) [PMID 33961781]; OTC (BioGRID) [PMID 32877691]; OTULIN (BioGRID) [PMID 36398858]; PCDHB15 (IntAct/BioGRID) [PMID 26496610]; PCNA (IntAct/BioGRID) [PMID 26496610]; PDHA1 (BioGRID) [PMID 34079125]; PDK1 (IntAct/BioGRID) [PMID 29568061]; PDSS2 (BioGRID) [PMID 33961781]; PLEKHA4 (BioGRID) [PMID 31091453]; PMPCA (BioGRID) [PMID 32877691]; PMPCB (BioGRID) [PMID 32877691]; POLRMT (BioGRID) [PMID 33961781]; PREPL (BioGRID) [PMID 33961781]; PRKCI (IntAct/BioGRID) [PMID 31980649]; PRKN (BioGRID) [PMID 35256949]; PRR3 (BioGRID) [PMID 33961781]; PTCD1 (BioGRID) [PMID 33961781]; PTCD3 (IntAct/BioGRID) [PMID 32737313, 33961781].
MRPS25 interacts with RARA (BioGRID) [PMID 35271311]; RBM47 (BioGRID) [PMID 33961781]; RBMS2 (BioGRID) [PMID 33961781]; RC3H1 (BioGRID) [PMID 30209976]; RC3H2 (BioGRID) [PMID 30209976]; RECQL4 (BioGRID) [PMID 29229926]; REXO4 (BioGRID) [PMID 24981860]; RHOG (BioGRID) [PMID 31871319]; RMND1 (BioGRID) [PMID 32877691]; RNF113A (BioGRID) [PMID 35819319]; RPL10 (BioGRID) [PMID 33961781]; RPL13 (BioGRID) [PMID 33961781]; RPL13A (BioGRID) [PMID 33961781]; RPL17 (BioGRID) [PMID 33961781]; RPL19 (BioGRID) [PMID 33961781]; RPL23A (BioGRID) [PMID 33961781]; RPL35 (BioGRID) [PMID 33961781]; RPL36AL (BioGRID) [PMID 33961781]; RPL4 (BioGRID) [PMID 33961781]; RPL7A (BioGRID) [PMID 33961781]; RPS6 (IntAct/BioGRID) [PMID 29568061, 33961781]; RPS8 (BioGRID) [PMID 26186194, 33961781]; RPS9 (BioGRID) [PMID 33961781]; RPUSD3 (BioGRID) [PMID 32877691]; RPUSD4 (BioGRID) [PMID 32877691].
MRPS25 interacts with SERBP1 (BioGRID) [PMID 28695742]; SLIRP (BioGRID) [PMID 32877691]; SNRNP70 (BioGRID) [PMID 29802200]; SRP14 (BioGRID) [PMID 33961781]; SRSF3 (BioGRID) [PMID 33961781]; SRSF5 (BioGRID) [PMID 33961781]; SRSF7 (BioGRID) [PMID 33961781]; SSBP1 (BioGRID) [PMID 32877691]; STRBP (BioGRID) [PMID 33961781]; SUGT1 (BioGRID) [PMID 33961781]; SUPV3L1 (BioGRID) [PMID 33961781]; SURF1 (BioGRID) [PMID 32877691]; SURF6 (BioGRID) [PMID 33961781]; TACO1 (BioGRID) [PMID 32877691]; TBRG4 (BioGRID) [PMID 32877691]; TEFM (BioGRID) [PMID 32877691]; TEK (IntAct/BioGRID) [PMID 35384245]; TFAM (BioGRID) [PMID 32877691]; TFB1M (BioGRID) [PMID 33961781]; THAP12 (BioGRID) [PMID 33961781]; TMEM70 (BioGRID) [PMID 32877691]; TP53 (BioGRID) [PMID 23443559]; TRA2A (IntAct/BioGRID) [PMID 26186194, 28514442, 33961781]; TRIM25 (BioGRID) [PMID 29117863]; TRIM67 (BioGRID) [PMID 36215168].
MRPS25 interacts with TRMT10B (IntAct/BioGRID) [PMID 26186194, 28514442, 33961781]; TRMT61B (IntAct/BioGRID) [PMID 29568061]; TRUB2 (BioGRID) [PMID 32877691]; TSFM (BioGRID) [PMID 32877691]; TUBGCP3 (BioGRID) [PMID 23443559]; TUFM (BioGRID) [PMID 32877691]; TULP3 (BioGRID) [PMID 33187986]; UFL1 (BioGRID) [PMID 32807901]; VWA8 (BioGRID) [PMID 32877691]; YBX1 (BioGRID) [PMID 33961781]; YBX3 (BioGRID) [PMID 33961781]; ZBTB2 (BioGRID) [PMID 33301849]; ZBTB48 (BioGRID) [PMID 33961781]; ZC3H3 (BioGRID) [PMID 26186194, 33961781]; ZC3HAV1 (BioGRID) [PMID 29395067]; ZFC3H1 (IntAct/BioGRID) [PMID 26496610]; ZNF460 (BioGRID) [PMID 33961781]; ZNF574 (BioGRID) [PMID 33961781]; ZNF668 (BioGRID) [PMID 33961781]; ZNF707 (BioGRID) [PMID 26186194]; ZNF770 (BioGRID) [PMID 33961781]; ZNF865 (BioGRID) [PMID 33961781]; ZRANB1 (BioGRID) [PMID 35944360].
MRPS25 is in a complex with AURKAIP1 (IntAct) [PMID 14681455, 25838379, 26789594, 27023846]; CHCHD1 (IntAct) [PMID 14681455, 25838379, 26789594, 27023846]; DAP3 (IntAct/CORUM) [PMID 14681386, 14681455, 25838379, 26789594, 27023846]; KGD4 (CORUM) [PMID 14681386]; LACTB (CORUM) [PMID 14681386]; MRPL1 (CORUM) [PMID 14681386]; MRPL10 (CORUM) [PMID 14681386]; MRPL11 (CORUM) [PMID 14681386]; MRPL12 (CORUM) [PMID 14681386]; MRPL13 (CORUM) [PMID 14681386]; MRPL14 (CORUM) [PMID 14681386]; MRPL15 (CORUM) [PMID 14681386]; MRPL16 (CORUM) [PMID 14681386]; MRPL17 (CORUM) [PMID 14681386]; MRPL18 (CORUM) [PMID 14681386]; MRPL19 (CORUM) [PMID 14681386]; MRPL2 (CORUM) [PMID 14681386]; MRPL20 (CORUM) [PMID 14681386]; MRPL21 (CORUM) [PMID 14681386]; MRPL22 (CORUM) [PMID 14681386]; MRPL23 (CORUM) [PMID 14681386]; MRPL24 (CORUM) [PMID 14681386]; MRPL27 (CORUM) [PMID 14681386]; MRPL28 (CORUM) [PMID 14681386]; MRPL3 (CORUM) [PMID 14681386].
MRPS25 is in a complex with MRPL30 (CORUM) [PMID 14681386]; MRPL32 (CORUM) [PMID 14681386]; MRPL33 (CORUM) [PMID 14681386]; MRPL34 (CORUM) [PMID 14681386]; MRPL35 (CORUM) [PMID 14681386]; MRPL36 (CORUM) [PMID 14681386]; MRPL37 (CORUM) [PMID 14681386]; MRPL38 (CORUM) [PMID 14681386]; MRPL39 (CORUM) [PMID 14681386]; MRPL4 (CORUM) [PMID 14681386]; MRPL40 (CORUM) [PMID 14681386]; MRPL41 (CORUM) [PMID 14681386]; MRPL42 (CORUM) [PMID 14681386]; MRPL43 (CORUM) [PMID 14681386]; MRPL44 (CORUM) [PMID 14681386]; MRPL45 (CORUM) [PMID 14681386]; MRPL46 (CORUM) [PMID 14681386]; MRPL47 (CORUM) [PMID 14681386]; MRPL48 (CORUM) [PMID 14681386]; MRPL49 (CORUM) [PMID 14681386]; MRPL50 (CORUM) [PMID 14681386]; MRPL51 (CORUM) [PMID 14681386]; MRPL52 (CORUM) [PMID 14681386]; MRPL53 (CORUM) [PMID 14681386]; MRPL54 (CORUM) [PMID 14681386].
MRPS25 is in a complex with MRPL55 (CORUM) [PMID 14681386]; MRPL9 (CORUM) [PMID 14681386]; MRPS10 (IntAct/CORUM) [PMID 14681386, 14681455, 25838379, 26789594, 27023846]; MRPS11 (IntAct/CORUM) [PMID 14681386, 14681455, 25838379, 26789594, 27023846]; MRPS12 (IntAct/CORUM) [PMID 14681386, 14681455, 25838379, 26789594, 27023846]; MRPS14 (IntAct/CORUM) [PMID 14681386, 14681455, 25838379, 26789594, 27023846]; MRPS15 (IntAct/CORUM) [PMID 14681386, 14681455, 25838379, 26789594, 27023846]; MRPS16 (IntAct/CORUM) [PMID 14681386, 14681455, 25838379, 26789594, 27023846]; MRPS17 (IntAct/CORUM) [PMID 14681386, 14681455, 25838379, 26789594, 27023846]; MRPS18A (CORUM) [PMID 14681386]; MRPS18B (IntAct/CORUM) [PMID 14681386, 14681455, 25838379, 26789594, 27023846]; MRPS18C (IntAct/CORUM) [PMID 14681386, 14681455, 25838379, 26789594, 27023846]; MRPS2 (IntAct/CORUM) [PMID 14681386, 14681455, 25838379, 26789594, 27023846]; MRPS21 (IntAct/CORUM) [PMID 14681386, 14681455, 25838379, 26789594, 27023846]; MRPS22 (IntAct/CORUM) [PMID 14681386, 14681455, 25838379, 26789594, 27023846]; MRPS23 (IntAct/CORUM) [PMID 14681386, 14681455, 25838379, 26789594, 27023846]; MRPS24 (IntAct/CORUM) [PMID 14681386, 14681455, 25838379, 26789594, 27023846]; MRPS26 (IntAct/CORUM) [PMID 14681386, 14681455, 25838379, 26789594, 27023846]; MRPS27 (IntAct/CORUM) [PMID 14681386, 14681455, 25838379, 26789594, 27023846]; MRPS28 (IntAct/CORUM) [PMID 14681386, 14681455, 25838379, 26789594, 27023846]; MRPS30 (CORUM) [PMID 14681386]; MRPS31 (IntAct/CORUM) [PMID 14681386, 14681455, 25838379, 26789594, 27023846]; MRPS33 (IntAct/CORUM) [PMID 14681386, 14681455, 25838379, 26789594, 27023846]; MRPS34 (IntAct/CORUM) [PMID 14681386, 14681455, 25838379, 26789594, 27023846]; MRPS35 (IntAct/CORUM) [PMID 14681386, 14681455, 25838379, 26789594, 27023846].
MRPS25 is in a complex with MRPS5 (IntAct/CORUM) [PMID 14681386, 14681455, 25838379, 26789594, 27023846]; MRPS6 (IntAct/CORUM) [PMID 14681386, 14681455, 25838379, 26789594, 27023846]; MRPS7 (IntAct/CORUM) [PMID 14681386, 14681455, 25838379, 26789594, 27023846]; MRPS9 (IntAct/CORUM) [PMID 14681386, 14681455, 25838379, 26789594, 27023846]; PTCD3 (IntAct) [PMID 14681455, 25838379, 26789594, 27023846].